Disease: Human herpesvirus 8 infection
Species: Homo sapiens
Database: DisGeNET, all sources
UMLS: C1512508
Class: Disease or Syndrome

Score below 0.1, mostly text-mined (19):
IL6, KIR2DL2, MBL2, ATF4, CD34, EDN1, EFNA2, GEM, ICAM2, IL10, IL13, ITIH4, KIR3DL1, TNFRSF4, CD209, CD207, WDR19, FN3K, SHISA8
